Organism: Rattus norvegicus
Source: Rat Genome Database disease ontology annotations
Evidence codes: ISO sequence orthology

Genes annotated directly (5):
- Pola1 (DNA polymerase alpha 1, catalytic subunit): ISO from ClinVar PMID:25741868
- Aipl1 (AIP like 1 HSP90 co-chaperone): ISO from ClinVar PMID:10873396
- Vcan (versican): ISO from ClinVar PMID:25741868
- Vps13b (vacuolar protein sorting 13 homolog B): ISO from ClinVar PMID:25741868
- P4ha2 (prolyl 4-hydroxylase subunit alpha 2): ISO from OMIM; ISO from ClinVar PMID:25741866

Disease: Myopia 25, Autosomal Dominant
Identifier: DOID:9000065
Synonyms: P4HA2-RELATED CONDITION
Parent terms: is a myopia
